# ros1

Organism: Homo sapiens
Source: Harmonizome dataset GeneRIF Biological Term Annotations
Set type: biological term
Association: gene-biological term associations from literature-supported statements describing functions of genes
Measurement: association by literature curation

ROS proto-oncogene 1 , receptor tyrosine kinase. This proto-oncogene, highly-expressed in a variety of tumor cell lines, belongs to the sevenless subfamily of tyrosine kinase insulin receptor genes. The protein encoded by this gene is a type I integral membrane protein with tyrosine kinase activity. The protein may function as a growth or differentiation factor receptor. [provided by RefSeq, Jul 2008] (NCBI Entrez Gene Database, 6098)

Genes (6):
- ABCA1 (ATP binding cassette subfamily A member 1)
- ALK (ALK receptor tyrosine kinase)
- BCL2 (BCL2 apoptosis regulator)
- EGFR (epidermal growth factor receptor)
- RET (ret proto-oncogene)
- ROS1 (ROS proto-oncogene 1, receptor tyrosine kinase)
